# SIN3B-21632747-MESC-MOUSE (part 2 of 2)

Organism: Mus musculus (genes given as human orthologs)
Source: Harmonizome dataset ChEA Transcription Factor Binding Site Profiles
Set type: transcription factor binding site profile
Association: gene-transcription factor binding site profile associations from low-throughput or high-throughput transcription factor functional studies
Measurement: association by data aggregation

Genes, continued:
MED22, MED26, MED27, MED28, MED6, MED8, MED9, MEI1, MEIS1, MEIS3, MELK, METAP1D, METTL1, METTL13, METTL14, METTL21A, METTL23, MEX3A, MEX3B, MFAP3, MFAP3L, MFF, MFN1, MFNG, MFRP,
MFSD1, MFSD11, MGA, MGAT1, MGAT3, MGMT, MIA2, MIB1, MIB2, MICALL1, MICOS10, MICOS13, MICU2, MID1IP1, MIDEAS, MIEF1, MIEN1, MINDY4, MINK1, MIPEP, MIR10B, MIR1199, MIR1249, MIR129-1, MIR129-2,
MIR130A, MIR130B, MIR132, MIR137, MIR139, MIR145, MIR148A, MIR152, MIR15A, MIR181C, MIR199B, MIR202, MIR205, MIR212, MIR23A, MIR23B, MIR29A, MIR30D, MIR342, MIR346, MIR34C, MIR423, MIR582, MIR598, MIR760,
MIR762, MIR802, MIR873, MIR9-1, MIR9-3, MIR92B, MIRLET7D, MIS18BP1, MISO1, MKLN1, MKNK1, MKS1, MLC1, MLEC, MLF1, MLLT11, MLLT6, MLXIP, MMAA, MMEL1, MMP24, MMS22L, MMUT, MNT, MNX1,
MOAP1, MOB3A, MOB4, MOCS3, MOGAT1, MON1B, MORC1, MORC3, MORF4L1, MORN1, MORN2, MORN5, MPC2, MPIG6B, MPP4, MPST, MRAS, MRM1, MRM2, MRM3, MRPL10, MRPL11, MRPL12, MRPL17, MRPL2,
MRPL20, MRPL22, MRPL23, MRPL33, MRPL34, MRPL39, MRPL44, MRPL45, MRPL52, MRPL53, MRPL55, MRPL58, MRPL9, MRPS18A, MRPS2, MRPS21, MRPS27, MRPS31, MRPS33, MRPS5, MRPS9, MSL1, MSL2, MSL3B, MST1,
MSX2, MTA2, MTA3, MTCH1, MTCH2, MTCL3, MTERF4, MTF1, MTF2, MTG1, MTG2, MTHFD1, MTHFD1L, MTHFR, MTMR12, MTMR6, MTMR9, MTNAP1, MTOR, MTPN, MTUS2, MTX2, MUL1, MVB12A, MVK,
MXI1, MYBBP1A, MYCBP, MYCN, MYCT1, MYG1, MYH10, MYH3, MYL2, MYO18A, MYO18B, MYO1A, MYO1C, MYO1D, MYO1E, MYOD1, MYOM2, MYOZ1, MYOZ2, MYPN, MYPOP, MYT1, MYT1L, MZF1, MZT1,
MZT2A, N4BP1, NAA11, NAA20, NAA40, NABP1, NAE1, NAGK, NAGPA, NALF1, NALF2, NANOG, NAP1L1, NAPA, NAPEPLD, NAPG, NAV1, NAXD, NAXE, NBN, NBR1, NCAM1, NCAM2, NCAN, NCAPD2,
NCBP2, NCEH1, NCLN, NCOA3, NCS1, NDEL1, NDRG1, NDRG4, NDUFA13, NDUFA8, NDUFAF3, NDUFAF4, NDUFAF6, NDUFAF7, NDUFB10, NDUFB3, NDUFB5, NDUFS5, NDUFV1, NDUFV2, NDUFV3, NECTIN1, NECTIN3, NEDD9, NEFL,
NEFM, NEK1, NEK10, NEK11, NEK2, NEK4, NELFA, NELFE, NES, NETO1, NEURL1, NEURL3, NEURL4, NEUROD1, NEUROD2, NEUROD4, NEUROG1, NEUROG3, NF2, NFAT5, NFATC2IP, NFATC3, NFATC4, NFIC, NFIX,
NFKB2, NFKBIA, NFU1, NFX1, NGDN, NGRN, NHLRC1, NHLRC2, NHP2, NHSL3, NIBAN1, NIBAN2, NIF3L1, NIP7, NKAPL, NKIRAS2, NKPD1, NKX2-1, NKX2-2-AS1, NKX2-3, NKX3-2, NKX6-1, NKX6-2, NLRC4, NLRC5,
NLRP6, NMB, NME1, NME6, NME9, NMNAT2, NMNAT3, NMS, NMT1, NMUR2, NOB1, NOCT, NODAL, NOL10, NOL12, NOL3, NOL4, NOL4L, NOL7, NOL8, NOL9, NOLC1, NOM1, NOP14, NOP2,
NOPCHAP1, NOS1, NOTCH1, NOTCH2, NOTCH3, NOVA2, NOXRED1, NPAT, NPC1L1, NPDC1, NPEPPS, NPHP4, NPHS2, NPM1, NPPA, NPPB, NPPC, NPR1, NPTX1, NPTX2, NPTXR, NR1D1, NR1H2, NR1H3, NR2E1,
NR2F1, NR2F2, NR4A1, NR4A2, NR4A3, NR5A1, NR6A1, NRBP2, NRCAM, NRF1, NRG2, NRIP1, NRM, NRN1, NRN1L, NRP2, NRROS, NRSN1, NRXN1, NRXN2, NRXN3, NSDHL, NSF, NSFL1C, NSMCE1,
NSMCE2, NSMCE3, NSUN2, NSUN3, NT5M, NTHL1, NTM, NTN3, NTSR2, NUAK2, NUBPL, NUDCD3, NUDT13, NUDT2, NUDT5, NUDT9, NUMB, NUP155, NUP188, NUP210, NUP214, NUP93, NUPR2, NUTF2, NWD1,
NXPH1, NXPH2, NXPH3, OAT, OCM, ODAD4, ODF2, ODF2L, OGDHL, OGFOD1, OLFM3, OLFM4, OLFML2A, OLIG2, OMA1, ONECUT1, ONECUT2, ONECUT3, OPA1, OPRD1, OR1D2, OR4D1, OR6B2, ORAI3, ORC6,
ORMDL3, OSBPL10, OSBPL2, OSBPL3, OSCP1, OSER1, OSR1, OSR2, OTOF, OTOP3, OTOR, OTP, OTUB1, OTUD1, OTUD4, OTUD6B, OTX1, OXA1L, OXCT1, OXNAD1, P2RX6, P3H4, P4HA1, PABIR1, PACRGL,
PACSIN1, PAFAH2, PAH, PAK1IP1, PAK2, PANK3, PAOX, PAPOLA, PAPPA, PAQR5, PAQR9, PARD6A, PARD6B, PARK7, PARP10, PARP14, PARP4, PASK, PAX2, PAX4, PAX5, PAX6, PAX8, PAX9, PAXIP1,
PBDC1, PBK, PBX1, PBX3, PCBD1, PCBP2, PCDH1, PCDH7, PCDH8, PCDHB1, PCED1B, PCF11, PCLO, PCM1, PCNX4, PCYT1A, PDCD11, PDCD2L, PDCD5, PDCD6IP, PDCD7, PDE12, PDE2A, PDE4A, PDE4C,
PDGFA, PDGFB, PDIA3, PDIA4, PDIK1L, PDK1, PDLIM3, PDPN, PDRG1, PDS5B, PDSS1, PDYN, PDZD7, PEBP1, PEF1, PEG10, PELI3, PELP1, PEPD, PER1, PER2, PET100, PET117, PEX26, PEX5L,
PFDN2, PFKM, PFN2, PFN4, PGAM1, PGBD5, PGLS, PGPEP1, PGRMC2, PHAF1, PHB2, PHF12, PHF20, PHF20L1, PHF21A, PHF21B, PHF5A, PHKB, PHRF1, PHYH, PI4K2A, PIAS2, PIBF1, PIEZO1, PIGB,
PIGC, PIGM, PIGV, PIH1D1, PIH1D2, PIK3AP1, PIK3C3, PIK3IP1, PIK3R2, PIK3R4, PIK3R5, PIM1, PIM3, PIN1, PINX1, PIP4K2C, PIP4P1, PIP5K1B, PIP5K1C, PITPNA, PITPNB, PITPNC1, PITPNM1, PITPNM3, PITX2,
PKDCC, PKIG, PKP2, PLA2G12A, PLA2G2C, PLA2R1, PLAA, PLBD1, PLCB2, PLCB3, PLCE1, PLEKHG2, PLEKHG6, PLEKHH2, PLET1, PLG, PLOD1, PLOD3, PLRG1, PLVAP, PLXDC2, PLXNB2, PMAIP1, PMPCB, PMS2,
PNN, PNPLA6, POC1A, PODXL, POGLUT3, POLDIP2, POLE3, POLG, POLI, POLR1B, POLR1E, POLR1H, POLR1HASP, POLR2B, POLR2F, POLR2G, POLR2H, POLR2J, POLR3F, POMC, POMGNT2, POMT1, POR, POU2F2, POU3F1,
POU3F2, POU3F3, POU4F2, POU4F3, POU5F1, PPAT, PPCS, PPIC, PPID, PPIF, PPIG, PPIL1, PPIL4, PPIL6, PPM1E, PPM1F, PPM1G, PPM1H, PPP1R12C, PPP1R13L, PPP1R14A, PPP1R15B, PPP1R16A, PPP1R18, PPP1R1B,
PPP1R21, PPP1R36, PPP1R42, PPP1R7, PPP1R9B, PPP2CB, PPP2R2C, PPP2R5C, PPP4R3B, PPP6C, PPT1, PPY, PRAP1, PRDM11, PRDM13, PRDM14, PRDM16, PRDM2, PRDM5, PRDM6, PRDM8, PRDX2, PRDX3, PRELID3A, PREX1,
PRICKLE1, PRKAB1, PRKACA, PRKAR1A, PRKAR1B, PRKAR2B, PRKCA, PRKCSH, PRKDC, PRKN, PRKRIP1, PRLHR, PRMT5, PRMT7, PRMT8, PRODH, PRODH2, PROM2, PROS1, PRP4K, PRPF18, PRR3, PRR5, PRR5L, PRR7,
PRRC2B, PRRT1, PRRT4, PRUNE2, PRXL2A, PSAP, PSD, PSD2, PSKH1, PSMA1, PSMA4, PSMA5, PSMA6, PSMB10, PSMB2, PSMC2, PSMD12, PSMD13, PSMD7, PSMD9, PSME3, PSMF1, PSMG3, PSMG4, PTAR1,
PTBP1, PTBP3, PTCH1, PTCH2, PTCRA, PTDSS1, PTDSS2, PTEN, PTGES2, PTGIS, PTGS1, PTH, PTHLH, PTK2B, PTMS, PTP4A2, PTPA, PTPN11, PTPN13, PTPN14, PTPRB, PTPRD, PTPRH, PTPRK, PTPRN2,
PTPRU, PTPRZ1, PTRH1, PTTG1IP, PUM1, PURA, PURB, PUS10, PUS3, PUS7L, PWP2, PWWP2B, PYROXD1, PZP, QNG1, QPCTL, QPRT, QRICH1, QRSL1, QSOX1, QSOX2, QTRT1, R3HCC1L, RAB11A, RAB11FIP3,
RAB11FIP4, RAB11FIP5, RAB12, RAB21, RAB32, RAB36, RAB39A, RAB3A, RAB40B, RAB5A, RAB8A, RABAC1, RABEP2, RABL2A, RAD1, RAD21, RAD51, RAD51B, RAD51C, RAD9A, RALGAPA2, RAMAC, RAMP2, RAN, RANBP10,
RANBP2, RANBP3, RANBP6, RAP1B, RAP1GAP, RAP2A, RAP2B, RARA, RARG, RARS2, RASA2, RASGRF1, RASIP1, RASL10B, RASSF10, RAVER1, RAX, RBAK, RBBP6, RBFOX3, RBL1, RBL2, RBM12B, RBM15, RBM17,
RBM22, RBM3, RBM34, RBM43, RBM4B, RBM7, RBPJ, RBX1, RCBTB1, RCOR2, RDH8, REEP3, REEP6, REL, RELN, REPIN1, RERE, REST, RETREG1, RETREG2, RETREG3, RFC2, RFC5, RFESD, RFT1,
RFX1, RFX3, RFX4, RFXANK, RGCC, RGL2, RGMA, RGR, RGS11, RGS14, RGS9, RHBDL3, RHCG, RHEBL1, RHPN1, RHPN2, RIBC2, RIC3, RIMBP2, RIMBP3, RIMOC1, RIMS1, RIMS2, RIMS3, RIMS4,
RIN1, RIN3, RINT1, RIOK1, RIOK2, RIPOR1, RIPPLY3, RLF, RLN3, RMC1, RMI1, RMND1, RMRP, RNF111, RNF112, RNF114, RNF125, RNF126, RNF139, RNF14, RNF144B, RNF145, RNF217, RNF220, RNF32,
RNF34, RNF38, RNF4, RNF40, RNF41, RNF5, RNF7, RNF8, RNH1, RNMT, RNU11, ROMO1, ROPN1, RORA, RORC, RPAP3, RPF1, RPGR, RPH3A, RPL14, RPL18, RPL21, RPL22, RPL22L1, RPL24,
RPL27, RPL30, RPL35A, RPL36, RPL37, RPL38, RPL41, RPL6, RPLP2, RPP14, RPP25, RPRD1B, RPRML, RPS15A, RPS18, RPS19, RPS19BP1, RPS21, RPS24, RPS25, RPS29, RPS5, RPS6KA1, RPS9, RPUSD2,
RPUSD4, RRAGC, RRAGD, RREB1, RRN3, RRP1B, RRS1, RSAD1, RSBN1, RSPH1, RSPH14, RSPH4A, RSPO4, RSPRY1, RSRC1, RTBDN, RTEL1, RTL5, RTL6, RTL8C, RTL9, RTN2, RTN4, RTN4RL1, RTN4RL2,
RUFY1, RUFY4, RUNDC1, RUNDC3A, RUNX3, RUSC1, RXFP2, RXRA, RYBP, RYR1, RYR2, S1PR1, S1PR2, SAA3P, SACK1D, SACK1H, SACS, SAFB, SALL1, SALL3, SALL4, SAP130, SAP18, SAP25, SAP30,
SAP30BP, SAR1A, SARAF, SASS6, SAXO5, SAXO6, SBK1, SCAI, SCAMP3, SCAMP4, SCAMP5, SCAP, SCARB1, SCARB2, SCARF2, SCD, SCD5, SCG2, SCG3, SCML2, SCN10A, SCN3A, SCN3B, SCN8A, SCNN1G,
SCOC, SCP2, SCP2D1, SCRN2, SCRT1, SCRT2, SCTR, SCUBE3, SDCBP, SDCCAG8, SDHA, SDK2, SEC11A, SEC14L1, SEC14L2, SEC14L3, SEC22A, SEC23B, SEC23IP, SEC61A1, SECISBP2, SECISBP2L, SELENOK, SELENOS, SEMA3F,
SEMA4B, SEMA5B, SENP2, SEPTIN11, SEPTIN12, SEPTIN2, SEPTIN3, SEPTIN7, SEPTIN9, SERPINE1, SERPINI1, SERPINI2, SERTAD2, SET, SETX, SEZ6, SEZ6L2, SF1, SF3A1, SF3A3, SF3B4, SFMBT2, SFPQ, SFSWAP, SFXN2,
SFXN5, SGF29, SGMS1, SGO2, SGPP2, SGSM1, SGTA, SH2B2, SH2D7, SH3BGR, SH3BP2, SH3BP5L, SH3GL1, SH3PXD2A, SHANK3, SHC3, SHF, SHFL, SHISA2, SHISAL2A, SHKBP1, SHMT2, SHOC2, SHOX2, SHPK,
SHPRH, SHROOM3, SIAE, SIK1, SIK3, SIN3B, SINHCAF, SIPA1L1, SIPA1L3, SIRAL2, SIRPA, SIRT2, SIRT5, SIVA1, SIX1, SIX2, SIX3, SIX6, SKA1, SKI, SKIC8, SKIDA1, SKOR1, SKOR2, SLAIN2,
SLC10A3, SLC11A2, SLC12A5, SLC12A8, SLC15A4, SLC16A3, SLC17A5, SLC17A6, SLC17A7, SLC18A3, SLC19A1, SLC1A1, SLC22A12, SLC22A20P, SLC22A25, SLC24A2, SLC25A1, SLC25A10, SLC25A13, SLC25A14, SLC25A21, SLC25A26, SLC25A35, SLC25A39, SLC25A4,
SLC26A6, SLC26A7, SLC27A1, SLC29A3, SLC29A4, SLC2A1, SLC30A5, SLC31A2, SLC32A1, SLC33A2, SLC35B1, SLC35B2, SLC35B4, SLC35C1, SLC35E1, SLC35E2A, SLC35F3, SLC35F5, SLC35G1, SLC35G2, SLC35G6, SLC36A1, SLC37A1, SLC37A3, SLC37A4,
SLC38A12, SLC38A7, SLC38A8, SLC39A3, SLC39A4, SLC39A7, SLC43A2, SLC45A3, SLC46A1, SLC4A3, SLC5A11, SLC5A5, SLC61A1, SLC6A11, SLC6A5, SLC7A14, SLC8A2, SLC8A3, SLC9A1, SLC9A5, SLC9A9, SLCO2B1, SLIT1, SMAD1, SMAD6,
SMARCA2, SMARCAD1, SMARCAL1, SMARCC1, SMARCD1, SMCR8, SMG1, SMG5, SMG6, SMG8, SMIM12, SMIM14, SMIM23, SMIM5, SMIM7, SMN1, SMNDC1, SMPD3, SMPD4, SMU1, SMYD5, SNAP25, SNAPC2, SNAPC5, SNCB,
SNED1, SNHG11, SNHG3, SNHG4, SNHG7, SNIP1, SNORA21, SNORA47, SNORA5C, SNORA68, SNORA78, SNORD15A, SNORD2, SNORD32A, SNORD43, SNORD45C, SNORD52, SNRNP200, SNRNP35, SNRPA, SNRPC, SNRPD2, SNRPE, SNRPF, SNRPG,
SNTA1, SNTB1, SNW1, SNX10, SNX11, SNX16, SNX17, SNX3, SNX33, SOAT1, SOAT2, SOCS1, SOCS2, SOCS3, SOCS4, SOCS7, SOD1, SOD2, SOD3, SORBS1, SORCS3, SOS2, SOWAHA, SOX1, SOX12,
SOX14, SOX17, SOX8, SOX9, SP110, SP3, SP4, SP7, SPACA7, SPAG1, SPAG16, SPATA13, SPATA2, SPATA20, SPATA24, SPATA32, SPATA33, SPATA7, SPDEF, SPDL1, SPEF1, SPEF2, SPESP1, SPG7, SPHK2,
SPIC, SPICE1, SPINDOC, SPIRE2, SPMAP1, SPMAP2L, SPO11, SPOUT1, SPPL2A, SPPL2B, SPPL2C, SPPL3, SPRED3, SPRING1, SPRY1, SPRY4, SPRYD7, SPSB1, SPSB2, SPTBN4, SPTLC1, SPTLC3, SRC, SRD5A1, SREK1,
SREK1IP1, SRF, SRGN, SRL, SRM, SRP19, SRP72, SRP9, SRPRA, SRRM3, SRRM4, SRSF1, SRSF4, SRSF7, SS18L2, SSBP1, SSBP2, SSBP3, SSBP4, SSC4D, SSH3, SSMEM1, SSPOP, SSR2, SST,
SSTR1, SSU72, ST3GAL4, ST6GALNAC4, ST6GALNAC5, ST8SIA3, STAC2, STAM, STAM2, STARD10, STARD6, STARD7, STC2, STEAP2, STK11IP, STK17B, STK25, STK32B, STK4, STMN1, STMN2, STMN3, STON2, STOX1, STPG2,
STPG3, STX11, STX16, STX18, STX2, STX8, STXBP2, STXBP4, STYK1, STYXL1, STYXL2, SUCLA2, SUCNR1, SUDS3, SUFU, SUGP2, SULT4A1, SUPT3H, SUSD5, SUSD6, SWSAP1, SYCP2, SYK, SYN2, SYNCRIP,
SYNDIG1L, SYNJ1, SYP, SYPL1, SYPL2, SYS1, SYT17, SYT2, SYT3, SYT5, SYT6, SYT7, SYT9, TAC4, TACO1, TAF12, TAF1B, TAF4, TAF5, TAF8, TAGAP, TAMM41, TAOK1, TAOK3, TARBP1,
TARBP2, TAS1R2, TAS1R3, TBC1D10B, TBC1D13, TBC1D14, TBC1D15, TBC1D16, TBC1D19, TBC1D22A, TBC1D30, TBC1D9, TBCC, TBCD, TBCEL, TBCK, TBK1, TBL1X, TBL1XR1, TBL3, TBP, TBX1, TBX15, TBX18, TBX2,
TBX20, TBX21, TBX3, TBX5, TCAM1P, TCEA1, TCEA2, TCERG1L, TCF19, TCHH, TCHP, TCL1A, TCN2, TCP11, TCTN2, TCTN3, TDH, TEDC1, TEF, TEKT1, TEKT2, TEKT3, TEKT4, TENM2, TENT4B,
TENT5D, TERF2, TET1, TEX10, TEX22, TEX26, TEX264, TEX44, TEX9, TFAM, TFAP2A, TFAP2B, TFAP2C, TFAP2D, TFDP2, TFIP11, TGIF1, TGM3, THAP11, THAP6, THBS3, THEM6, THG1L, THNSL1, THOC1,
THOC3, THOP1, THTPA, THUMPD1, THUMPD3, THY1, TIGD4, TIMELESS, TIMM10, TIMM21, TIMM22, TIMM29, TIMM44, TIMM8B, TIMP2, TIRAP, TJP1, TLCD3B, TLE3, TLR4, TM2D3, TM9SF1, TM9SF2, TM9SF4, TMA16,
TMC7, TMC8, TMCO1, TMCO4, TMED10, TMED2, TMED4, TMED9, TMEFF2, TMEM101, TMEM106A, TMEM106B, TMEM107, TMEM109, TMEM115, TMEM120B, TMEM121, TMEM121B, TMEM126A, TMEM126B, TMEM127, TMEM131, TMEM132B, TMEM132C, TMEM132E,
TMEM134, TMEM143, TMEM145, TMEM150C, TMEM151B, TMEM154, TMEM167B, TMEM17, TMEM174, TMEM177, TMEM179, TMEM183A, TMEM184C, TMEM185A, TMEM185B, TMEM198, TMEM200C, TMEM203, TMEM208, TMEM216, TMEM218, TMEM220, TMEM223, TMEM232, TMEM253,
TMEM258, TMEM260, TMEM33, TMEM39A, TMEM40, TMEM43, TMEM51, TMEM53, TMEM54, TMEM86B, TMOD2, TMPO, TMPPE, TMPRSS13, TMPRSS7, TMUB1, TMX1, TNFRSF1A, TNFRSF8, TNFRSF9, TNFSF13, TNKS, TNNI3K, TNP1, TNPO2,
TNPO3, TNR, TNRC6A, TNS3, TOB1, TOB2, TOGARAM1, TOM1, TOMM22, TOMM5, TOMM70, TONSL, TOR1B, TOR2A, TP53, TP53I13, TP53RK, TP73, TPGS1, TPK1, TPM3, TPP1, TPP2, TPPP, TPR,
TPRA1, TPRKB, TPRN, TPT1, TRA2A, TRADD, TRAK1, TRAPPC3, TRAPPC3L, TRAPPC5, TRAPPC6A, TRAPPC9, TRH, TRIAP1, TRIM26, TRIM27, TRIM31, TRIM33, TRIM56, TRIM61, TRIM62, TRIM66, TRIM67, TRIM7, TRIM8,
TRIM9, TRIO, TRIP12, TRIQK, TRMO, TRMT1, TRMT10C, TRMT112, TRMT2A, TRMT44, TRMT61A, TRNT1, TRPC3, TRPC7, TRPM3, TRPV1, TSC1, TSC22D4, TSEN54, TSHR, TSKS, TSKU, TSLIG3A, TSNAX, TSNAXIP1,
TSPAN33, TSPOAP1, TSPYL1, TSR2, TSR3, TSSC4, TSSK6, TTC13, TTC19, TTC21A, TTC22, TTC29, TTC34, TTC39B, TTC7A, TTC8, TTC9, TTC9B, TTF1, TTI1, TTK, TTLL13, TTLL3, TTLL4, TTLL5,
TTLL9, TUBA1A, TUBA1C, TUBA3E, TUBB2A, TUBB3, TUBB4B, TUBB6, TUBE1, TUBG2, TUFM, TULP3, TULP4, TUSC3, TUT4, TWNK, TXNDC17, TXNDC5, TXNL4A, TXNRD2, TXNRD3, TYMP, TYRO3, TYSND1, TYW1,
U2AF2, UBA3, UBA52, UBAC1, UBB, UBE2E1, UBE2G1, UBE2M, UBE2N, UBE2Q1, UBE2QL1, UBE4B, UBFD1, UBL4B, UBL7, UBN2, UBQLN4, UBR2, UBR4, UBR7, UBXN1, UBXN10, UBXN11, UBXN4, UCHL1,
UCK2, UCN, UFC1, UFM1, UNC13A, UNC13B, UNC50, UNC5A, UPP1, UQCC4, UQCRC2, URM1, UROD, USB1, USE1, USO1, USP16, USP2, USP20, USP30, USP38, USP4, USP8, USPL1, UTP14C,
UTP23, UTP25, UVSSA, UXS1, VAC14, VAMP3, VAMP4, VAT1, VAT1L, VAX2, VCPIP1, VEGFC, VGF, VIM, VIP, VMA21, VMA22, VPS11, VPS16, VPS18, VPS26C, VPS33A, VPS35L, VPS41, VPS4B,
VPS52, VPS72, VPS8, VRK1, VRK3, VRTN, VSIR, VSTM2L, VTN, VWA1, VWA3A, VWA5B1, VWA8, VWC2L, VWF, WARS2, WASF1, WASF2, WASHC4, WBP2, WDFY2, WDPCP, WDR11, WDR17, WDR19,
WDR24, WDR36, WDR38, WDR43, WDR46, WDR47, WDR48, WDR5, WDR53, WDR7, WDR74, WDR90, WEE1, WFDC1, WHRN, WIPF2, WIZ, WNT10A, WNT10B, WNT2B, WNT6, WNT7B, WNT9A, WRAP53, WSB2,
WT1, WWC1, WWP2, XCR1, XIRP1, XKR4, XKR7, XPNPEP3, XPO5, XRCC1, XRN1, XRN2, XYLB, XYLT1, YARS1, YARS2, YEATS4, YIF1A, YIPF3, YIPF5, YJU2B, YOD1, YPEL5, YTHDF3, YWHAE,
YWHAZ, YY2, ZBED5, ZBED6, ZBTB10, ZBTB11, ZBTB14, ZBTB17, ZBTB18, ZBTB32, ZBTB40, ZBTB41, ZBTB43, ZBTB49, ZBTB7A, ZBTB7C, ZBTB9, ZC2HC1C, ZC3H12A, ZC3H13, ZC3H14, ZC3H15, ZC3H18, ZC3H4, ZC3HC1,
ZCCHC7, ZDHHC1, ZDHHC14, ZDHHC22, ZFAND2A, ZFAND3, ZFAT, ZFP2, ZFP28, ZFP36, ZFP37, ZFP64, ZFP90, ZFPM1, ZFYVE16, ZFYVE27, ZFYVE28, ZIC1, ZIC2, ZIC4, ZKSCAN2, ZKSCAN7, ZMIZ1, ZMYM6, ZMYND10,
ZMYND12, ZMYND19, ZNF12, ZNF143, ZNF148, ZNF175, ZNF184, ZNF205, ZNF239, ZNF25, ZNF251, ZNF260, ZNF274, ZNF280D, ZNF282, ZNF286A, ZNF324, ZNF384, ZNF398, ZNF410, ZNF420, ZNF423, ZNF443, ZNF444, ZNF503,
ZNF512, ZNF512B, ZNF519, ZNF521, ZNF565, ZNF580, ZNF585A, ZNF597, ZNF622, ZNF623, ZNF639, ZNF644, ZNF646, ZNF653, ZNF664, ZNF667, ZNF669, ZNF687, ZNF688, ZNF689, ZNF706, ZNF729, ZNF740, ZNF746, ZNF76,
ZNF761, ZNF768, ZNF777, ZNF787, ZNF827, ZNF830, ZNF839, ZNF846, ZNF91, ZNHIT2, ZNRD2, ZNRF1, ZNRF3, ZNRF4, ZRANB1, ZRSR2P1, ZSCAN18, ZSCAN22, ZXDC, ZYX

Study: PMID:21632747
